Organism: Homo sapiens
Source: Harmonizome dataset DisGeNET Gene-Disease Associations
Set type: disease
Association: gene-disease associations curated from genetic association studies
Measurement: genetic association by data aggregation from genome-wide association and other genetic association studies

Genes (28):
- BBIP1 (BBSome interacting protein 1)
- ARL6 (ARF like GTPase 6)
- ELN (elastin)
- TTC8 (tetratricopeptide repeat domain 8)
- WDPCP (WD repeat containing planar cell polarity effector)
- BBS1 (Bardet-Biedl syndrome 1)
- IFT27 (intraflagellar transport 27)
- MKS1 (MKS transition zone complex subunit 1)
- BBS4 (Bardet-Biedl syndrome 4)
- SIN3A (SIN3 transcription regulator family member A)
- IFT172 (intraflagellar transport 172)
- BBS5 (Bardet-Biedl syndrome 5)
- BBS7 (Bardet-Biedl syndrome 7)
- LZTFL1 (leucine zipper transcription factor like 1)
- BBS2 (Bardet-Biedl syndrome 2)
- NPHP1 (nephrocystin 1)
- CFAP418 (cilia and flagella associated protein 418)
- CEP290 (centrosomal protein 290)
- BBS12 (Bardet-Biedl syndrome 12)
- MLXIPL (MLX interacting protein like)
- BBS10 (Bardet-Biedl syndrome 10)
- TRIM32 (tripartite motif containing 32)
- BBS9 (Bardet-Biedl syndrome 9)
- KMT2A (lysine methyltransferase 2A)
- APTX (aprataxin)
- AFG2A (AAA ATPase AFG2A)
- MKKS (MKKS centrosomal shuttling protein)
- SDCCAG8 (SHH signaling and ciliogenesis regulator SDCCAG8)

Set: Medial Flaring Of The Eyebrow
An abnormal distribution of eyebrow hair growth in the medial direction. (Human Phenotype Ontology, HP_0010747)
Link: https://www.disgenet.org/browser/0/1/0/C1844562
